Organism: Homo sapiens
Source: Harmonizome dataset HuGE Navigator Gene-Phenotype Associations
Set type: phenotype
Association: gene-phenotype associations by automated GWAS curation
Measurement: genetic association by text-mining

Genes (20):
- CTLA4 (cytotoxic T-lymphocyte associated protein 4)
- CYP3A5 (cytochrome P450 family 3 subfamily A member 5)
- HLA-DRB1 (major histocompatibility complex, class II, DR beta 1)
- IFITM3 (interferon induced transmembrane protein 3)
- IL18RAP (interleukin 18 receptor accessory protein)
- IL1R2 (interleukin 1 receptor type 2)
- IL4 (interleukin 4)
- IL6 (interleukin 6)
- LBP (lipopolysaccharide binding protein)
- MBL2 (mannose binding lectin 2)
- NFKBIA (NFKB inhibitor alpha)
- NFKBIB (NFKB inhibitor beta)
- TERT (telomerase reverse transcriptase)
- TLR1 (toll like receptor 1)
- TLR2 (toll like receptor 2)
- TLR3 (toll like receptor 3)
- TLR4 (toll like receptor 4)
- TLR7 (toll like receptor 7)
- TLR8 (toll like receptor 8)
- TLR9 (toll like receptor 9)

Set: Virus Diseases
